CTD Gene-Disease Associations
Organism: Homo sapiens
Source: Harmonizome
Disease-gene interactions from manually curated literature

Mental Disorders Diagnosed in Childhood: LMX1B
Mental Retardation, X-Linked, Syndromic, Turner Type: HUWE1
Schizophrenia and Disorders with Psychotic Features: DRD2
MICROVASCULAR COMPLICATIONS OF DIABETES, SUSCEPTIBILITY TO, 4: IL1RN
Xeroderma Pigmentosum, Complementation Group D: ERCC2
  Xeroderma pigmentosum complementation group D (XPD) is a subtype of xeroderma pigmentosum (XP; see this term), a rare photodermatosis predisposing to skin cancers. (Orphanet Rare Disease Ontology, Orphanet_276258)
CORNEAL ENDOTHELIAL DYSTROPHY 1, AUTOSOMAL DOMINANT: OVOL2
Severe Combined Immunodeficiency, Autosomal Recessive, T Cell-Negative, B Cell-Positive, NK Cell-Negative: CD3D, IL7R
HIGH DENSITY LIPOPROTEIN CHOLESTEROL LEVEL QUANTITATIVE TRAIT LOCUS 5: HDLCQ5
Diabetes Mellitus, Insulin-Dependent, 24: IDDM24
ASTHMA-RELATED TRAITS, SUSCEPTIBILITY TO, 7: CHI3L1
BODY MASS INDEX QUANTITATIVE TRAIT LOCUS 14: FTO
Atrial myxoma, familial: PRKAR1A
Charcot-Marie-Tooth Disease, Demyelinating, Type 1e: PMP22
GLAUCOMA, NORMAL TENSION, SUSCEPTIBILITY TO: OPA1, OPTN
DENTIN DYSPLASIA, TYPE II: DSPP
  Dentin dysplasia type II (DD-II) is a rare mild form of dentin dysplasia (DD, see this term) characterized by normal tooth roots but abnormal primary dentition. (Orphanet Rare Disease Ontology, Orphanet_99791)
ADIPONECTIN, SERUM LEVEL OF, QUANTITATIVE TRAIT LOCUS 3: ADIPQTL3, ADIPOQ
Phagocyte Bactericidal Dysfunction: G6PD
  A primary immunodeficiency disease where phagocytes have a diminished ability to fight bacterial infection. (Human Disease Ontology, DOID_3262)
Leukocyte Disorders: ITGB2
Deafness, Autosomal Dominant 53: DFNA53
Nephronophthisis, familial juvenile: NPHP1
MUSCULAR DYSTROPHY-DYSTROGLYCANOPATHY (CONGENITAL WITH BRAIN AND EYE ANOMALIES), TYPE A, 2: POMT2
Alzheimer disease type 4: PSEN2
Cardiomyopathy, Dilated, 1z: TNNC1
Deafness, Autosomal Recessive 1b: GJB6
Melanoma-Pancreatic Cancer Syndrome: CDKN2A
Deafness, Autosomal Dominant 5: GSDME
Coronary Vessel Anomalies: GCLC
CUTIS LAXA, AUTOSOMAL DOMINANT 1: ELN, FBLN5
Cholestasis, progressive familial intrahepatic 1: ABCB4, ATP8B1, ABCB11
Juvenile macular degeneration and hypotrichosis: CDH3
